hsa-miR-631
Homo sapiens, Harmonizome dataset TargetScan Predicted Conserved microRNA Targets

microRNA 631. microRNAs (miRNAs) are short (20-24 nt) non-coding RNAs that are involved in post-transcriptional regulation of gene expression in multicellular organisms by affecting both the stability and translation of mRNAs. miRNAs are transcribed by RNA polymerase II as part of capped and polyadenylated primary transcripts (pri-miRNAs) that can be either protein-coding or non-coding. The primary transcript is cleaved by the Drosha ribonuclease III enzyme to produce an approximately 70-nt stem-loop precursor miRNA (pre-miRNA), which is further cleaved by the cytoplasmic Dicer ribonuclease to generate the mature miRNA and antisense miRNA star (miRNA*) products. The mature miRNA is incorporated into a RNA-induced silencing complex (RISC), which recognizes target mRNAs through imperfect base pairing with the miRNA and most commonly results in translational inhibition or destabilization of the target mRNA. The RefSeq represents the predicted microRNA stem-loop. [provided by RefSeq, Sep 2009] (NCBI Entrez Gene Database, 693216)

Link: http://www.targetscan.org/cgi-bin/targetscan/vert_70/targetscan.cgi?mirg=hsa-miR-631
Set type: microRNA
Association: target gene-microRNA associations predicted using conserved miRNA seed sequences
Measurement: association by computational motif search

Genes (176):
REXO2, NCBP2, KIAA1143, NRSN2, PCGF5, KCNJ10, GIMAP6, ZNF292, SOFU1, ZBTB35, ANKRD27, PAK6, ZNF526, HLA-DPA1, APPBP2, VOPP1, KCTD15, OPTC, THAP6, AMBRA1, RUNX1T1, IGDCC4, TGFB3, ASH1L, SHC3,
PLPPR5, LPAR4, HRH1, PRAF2, EPAS1, SHANK3, PLPPR2, STK40, RASD2, PTGDR, SCAMP5, CDR2L, TRIM44, ACSS2, RAB11A, CD5, PPP1R14C, MYO1D, P2RY2, GPBP1, NFYB, SAR1B, PJA2, HIPK2, SPOPL,
SLF2, CACNG2, CEP57, VPS37C, PCGF3, FOXA2, RAP1B, MAT2A, UBE2W, LEPR, DOCK3, EARS2, SLC11A1, NLRC5, ZBTB4, CADM4, HCN4, AIRIM, KCNIP2, HSPA12A, CUL3, CPLX2, SPOCK1, FAM131B, MBD6,
CCDC9B, EPN2, PWWP2A, SMARCD1, DMTN, PTPRT, ARK2C, CXCR5, CARNS1, SEMA5B, ADCY6, PCARE, NOVA2, TIMP2, YPEL2, TBC1D22B, UTP25, SH3BGRL2, ATP1B4, MAP2K4, STAT5B, CNNM1, CAMK1G, MAFB, PCDH1,
SENP5, EHMT1, NCAN, CBX7, HTR4, CAPS, ANKRD13A, HIC2, PHTF2, PARVA, IGDCC3, ESRRB, GNS, SNX1, TCF7, RAD51, SH3TC2, ADARB1, ZFHX4, SEC14L2, UBIAD1, ZFHX3, DBT, ELK1, SMARCAD1,
TLDC2, AIDA, KPNA4, FAM53B, FOXJ1, ALG6, SCRT2, CLUH, KREMEN1, SMARCA4, OPRL1, GPX6, POLR3G, GRINA, WSCD2, GSK3B, EREG, PFKFB2, SPNS2, NCOA1, NCDN, FRS2, LMTK2, KLF12, LIN28A,
PRRT1, ABHD4, PSD2, GPD1, DHCR24, ASB7, POU2F1, GDF11, LHFPL4, LGALS8, MBNL1, ZFYVE1, PHACTR2, TMEM178B, SHANK2, CACNA1C, RUNX1, DDHD1, KIF3B, VAPA, IGF1R, NAV1, AMMECR1, SV2B, MBNL3,
KIF1A
